Tfap2c (transcription factor AP-2, gamma) (part 3 of 4)
Mus musculus, TFLink, small- and large-scale evidence

Targets, continued:
Metrn, Metrnl, Mettl1, Mettl13, Mettl14, Mettl15, Mettl16, Mettl17, Mettl18, Mettl2, Mettl21a, Mettl21c, Mettl22, Mettl23, Mettl24, Mettl25, Mettl25b, Mettl26, Mettl27, Mettl28, Mettl3, Mettl4, Mettl5, Mettl6, Mettl8,
Mettl9, Mex3a, Mex3b, Mex3c, Mex3d, Mfap1a, Mfap1b, Mfap2, Mfap3, Mfap3l, Mfap4, Mfap5, Mff, Mfge8, Mfhas1, Mfn1, Mfn2, Mfng, Mfrp, Mfsd1, Mfsd11, Mfsd12, Mfsd2a, Mfsd2b, Mfsd6,
Mfsd6l, Mfsd8, Mga, Mgarp, Mgat1, Mgat2, Mgat3, Mgat4a, Mgat4b, Mgat4d, Mgat5b, Mgl2, Mgll, Mgme1, Mgmt, Mgp, Mgst1, Mgst2, Mgst3, Mia, Mia2, Mia3, Mib1, Mib2, Mical1,
Mical2, Mical3, Micall1, Micall2, Micu1, Micu2, Mid1, Mid1ip1, Mid2, Mideas, Midn, Mief1, Mief2, Mien1, Mier1, Mier2, Mier3, Mif4gd, Miga1, Miga2, Miip, Mims1, Mims2, Minar1, Mindy1,
Mindy2, Mindy3, Mindy4, Mink1, Minpp1, Mios, Miox, Mipep, Mipol1, Mis12, Mis18a, Mis18bp1, Misp, Misp3, Mitd1, Mitf, Mix23, Mixl1, Mki67, Mkks, Mkln1, Mknk1, Mknk2, Mkrn1, Mkrn2,
Mks1, Mkx, Mlec, Mlf1, Mlf2, Mlh1, Mlh3, Mlip, Mlkl, Mllt1, Mllt10, Mllt11, Mllt3, Mllt6, Mlph, Mlxip, Mlxipl, Mlycd, Mmaa, Mmab, Mmadhc, Mmd, Mmd2, Mme, Mmel1,
Mmgt1, Mmgt2, Mmp11, Mmp14, Mmp15, Mmp16, Mmp17, Mmp1a, Mmp2, Mmp21, Mmp23, Mmp24, Mmp25, Mmp28, Mmp7, Mmp9, Mmrn2, Mms19, Mms22l, Mmut, Mn1, Mnd1, Mnmip1, Mns1, Mnt,
Mnx1, Moap1, Mob1a, Mob1b, Mob2, Mob3a, Mob3b, Mob3c, Mob4, Mobp, Mocos, Mocs1, Mocs2, Mocs3, Mogat1, Mogat2, Mogs, Mok, Mon1a, Mon1b, Mon2, Morc1, Morc2a, Morc2b, Morc3,
Morc4, Morf4l1, Morf4l2, Morn1, Morn2, Morn3, Morn5, Mosmo, Mospd2, Mospd3, Mov10, Mov10l1, Moxd1, Mpc1, Mpc2, Mpdu1, Mpg, Mphosph10, Mphosph6, Mphosph8, Mphosph9, Mpi, Mpig6b, Mpl, Mplkip,
Mpnd, Mpo, Mpp1, Mpp2, Mpp3, Mpp4, Mpp7, Mpped1, Mpped2, Mprip, Mpst, Mpv17, Mpv17l, Mpv17l2, Mpz, Mpzl1, Mpzl3, Mrap2, Mras, Mrc2, Mre11a, Mreg, Mrfap1, Mrgbp, Mrgpra4,
Mrgpre, Mri1, Mrm1, Mrm2, Mrm3, Mrnip, Mroh1, Mroh2a, Mroh3, Mroh4, Mroh5, Mroh6, Mroh7, Mroh8, Mrpl1, Mrpl10, Mrpl12, Mrpl13, Mrpl14, Mrpl15, Mrpl16, Mrpl17, Mrpl18, Mrpl19, Mrpl2,
Mrpl20, Mrpl21, Mrpl22, Mrpl23, Mrpl27, Mrpl28, Mrpl3, Mrpl30, Mrpl32, Mrpl33, Mrpl34, Mrpl37, Mrpl38, Mrpl39, Mrpl4, Mrpl40, Mrpl41, Mrpl43, Mrpl44, Mrpl45, Mrpl46, Mrpl47, Mrpl49, Mrpl50, Mrpl51,
Mrpl52, Mrpl53, Mrpl54, Mrpl55, Mrpl57, Mrpl58, Mrpl9, Mrps10, Mrps11, Mrps12, Mrps14, Mrps15, Mrps16, Mrps17, Mrps18a, Mrps18b, Mrps18c, Mrps2, Mrps21, Mrps22, Mrps23, Mrps24, Mrps25, Mrps27, Mrps33,
Mrps34, Mrps5, Mrps6, Mrps7, Mrps9, Mrrf, Mrs2, Mrtfa, Mrtfb, Mrto4, Ms4a13, Ms4a15, Ms4a19, Ms4a4d, Ms4a6b, Ms4a6d, Msantd1, Msantd2, Msantd3, Msc, Msh2, Msh3, Msh4, Msh5, Msh6,
Msi1, Msi2, Msl1, Msl2, Msl3, Msln, Mslnl, Msmo1, Msmp, Msn, Msrb1, Msrb2, Msrb3, Mst1r, Msto1, Msx1, Msx3, Mt-Cyb, Mt1, Mt2, Mt3, Mt4, Mta1, Mta2, Mta3,
Mtarc1, Mtarc2, Mtbp, Mtch1, Mtch2, Mtcl1, Mtcl2, Mtco1, Mtcp1, Mtdh, Mterf1a, Mterf1b, Mterf2, Mterf3, Mterf4, Mtf1, Mtf2, Mtfmt, Mtfp1, Mtfr1, Mtfr1l, Mtfr2, Mtg1, Mtg2, Mthfd1,
Mthfd1l, Mthfd2l, Mthfr, Mthfs, Mthfsd, Mthfsl, Mtif2, Mtif3, Mtmr1, Mtmr10, Mtmr11, Mtmr12, Mtmr14, Mtmr2, Mtmr3, Mtmr4, Mtmr7, Mtmr9, Mtnap1, Mtnd2, Mtnr1a, Mtnr1b, Mto1, Mtpn, Mtr,
Mtres1, Mtrex, Mtrf1l, Mtrr, Mtss1, Mtss2, Mttp, Mturn, Mtus1, Mtus2, Mtx1, Mtx3, Muc1, Muc15, Muc2, Muc20, Muc3a, Muc4, Muc5ac, Muc6, Mucl3, Mus81, Mustn1, Mutyh, Mvb12b,
Mvd, Mvk, Mvp, Mx1, Mx2, Mxd1, Mxd3, Mxd4, Mxi1, Mxra7, Mxra8, Myadml2, Myb, Mybbp1a, Mybl2, Mybpc2, Mybph, Myc, Mycbp, Mycbp2, Mycbpap, Mycl, Mycn, Mycs, Myd88,
Mydgf, Myef2, Myf5, Myg1, Myh10, Myh11, Myh13, Myh14, Myh7, Myh7b, Myh9, Myl12a, Myl12b, Myl2, Myl3, Myl4, Myl6, Myl6b, Myl9, Mylip, Mylk, Mylk2, Mylk3, Mylk4, Mynn,
Myo10, Myo15a, Myo15b, Myo18a, Myo18b, Myo19, Myo1b, Myo1c, Myo1d, Myo1e, Myo1f, Myo1g, Myo1h, Myo3a, Myo5a, Myo5b, Myo5c, Myo6, Myo7a, Myo9a, Myo9b, Myoc, Myocd, Myod1, Myog,
Myom3, Myorg, Myoz1, Myoz2, Mypop, Myrf, Myrip, Mysm1, Myt1, Myt1l, Myzap, Mzb1, Mzf1, Mzt1, Mzt2, N4bp1, N4bp2, N4bp2l1, N4bp3, Naa10, Naa11, Naa12, Naa15, Naa16, Naa20,
Naa25, Naa30, Naa35, Naa38, Naa40, Naa50, Naa60, Naa80, Naaa, Nab1, Nab2, Nabp1, Nabp2, Naca, Nacad, Nacc1, Nacc2, Nadk, Nadk2, Nadsyn1, Nae1, Naf1, Naga, Nagk, Naglu,
Nagpa, Nags, Nalcn, Nalf1, Nalf2, Nampt, Nanos1, Nanos3, Nanp, Nans, Nap1l1, Nap1l2, Nap1l3, Nap1l4, Nap1l5, Napa, Napb, Napepld, Napg, Naprt, Napsa, Narf, Nars1, Nars2, Nasp,
Nat10, Nat14, Nat3, Nat8f1, Nat8f3, Nat8f4, Nat8f5, Nat8l, Nat9, Natd1, Nav1, Nav2, Nav3, Naxd, Naxe, Nbdy, Nbea, Nbeal1, Nbeal2, Nbl1, Nbr1, Ncald, Ncam1, Ncam2, Ncan,
Ncapd2, Ncapg, Ncapg2, Ncaph, Ncaph2, Ncbp1, Ncbp2, Ncbp2as2, Ncdn, Nceh1, Ncf1, Ncf2, Ncf4, Nck1, Nck2, Nckap1, Nckap5, Nckap5l, Nckipsd, Ncln, Ncmap, Ncoa1, Ncoa2, Ncoa4, Ncoa5,
Ncoa6, Ncoa7, Ncor2, Ncs1, Ncstn, Ndc1, Ndc80, Nde1, Ndel1, Ndfip1, Ndfip2, Ndn, Ndnf, Ndor1, Ndrg1, Ndrg3, Ndrg4, Ndst1, Ndst3, Ndufa1, Ndufa10, Ndufa12, Ndufa13, Ndufa3, Ndufa5,
Ndufa6, Ndufa7, Ndufa9, Ndufab1, Ndufaf1, Ndufaf3, Ndufaf4, Ndufaf5, Ndufaf6, Ndufaf7, Ndufaf8, Ndufb10, Ndufb11, Ndufb11b, Ndufb2, Ndufb3, Ndufb4, Ndufb5, Ndufb6, Ndufb7, Ndufb8, Ndufb9, Ndufc1, Ndufc2, Ndufs1,
Ndufs2, Ndufs3, Ndufs5, Ndufs6, Ndufs7, Ndufv1, Ndufv2, Ndufv3, Neb, Nebl, Necab1, Necab2, Necab3, Necap2, Nectin1, Nectin3, Nectin4, Nedd1, Nedd4, Nedd4l, Nedd8, Nedd9, Nefl, Negr1, Neil1,
Neil2, Neil3, Nek1, Nek11, Nek2, Nek3, Nek4, Nek5, Nek6, Nek7, Nek8, Nelfa, Nelfb, Nelfcd, Nelfe, Nell1, Nell2, Nemp1, Nemp2, Nes, Net1, Neto1, Neu1, Neu2, Neu3,
Neurl1a, Neurl1b, Neurl2, Neurl4, Neurod1, Neurod2, Neurod4, Neurog3, Nexn, Nf1, Nf2, Nfam1, Nfasc, Nfat5, Nfatc2, Nfatc2ip, Nfatc3, Nfe2l1, Nfe2l2, Nfe2l3, Nfia, Nfib, Nfic, Nfil3, Nfix,
Nfkb1, Nfkb2, Nfkbia, Nfkbib, Nfkbid, Nfkbie, Nfkbil1, Nfkbiz, Nfrkb, Nfs1, Nfu1, Nfx1, Nfxl1, Nfya, Nfyb, Ngb, Ngdn, Ngef, Ngf, Ngp, Ngrn, Nhej1, Nherf1, Nherf2, Nhlh1,
Nhlrc1, Nhlrc2, Nhlrc3, Nhlrc4, Nhs, Nhsl1, Nhsl2, Niban1, Niban2, Niban3, Nicn1, Nicol1, Nif3l1, Nifk, Nim1k, Nin, Ninj1, Ninj2, Ninl, Nip7, Nipa2, Nipal1, Nipal2, Nipal3, Nipal4,
Nipbl, Nipsnap1, Nipsnap2, Nipsnap3a, Nipsnap3b, Nisch, Nit1, Nit2, Nkain1, Nkain3, Nkain4, Nkapd1, Nkapl, Nkd1, Nkd2, Nkiras1, Nkiras2, Nkpd1, Nkrf, Nktr, Nkx1-1, Nkx1-2, Nkx2-1, Nkx2-2, Nkx2-4,
Nkx2-5, Nkx6-1, Nkx6-2, Nkx6-3, Nle1, Nlgn1, Nlgn2, Nlgn3, Nlk, Nln, Nlrc3, Nlrc5, Nlrp10, Nlrp3, Nlrp4a, Nlrp5, Nlrp6, Nlrx1, Nmb, Nmbr, Nmd3, Nme1, Nme2, Nme3, Nme4,
Nme6, Nme7, Nme9, Nmnat1, Nmnat2, Nmnat3, Nmral1, Nmrk1, Nmrk2, Nmt2, Nmu, Nnat, Nnmt, Nnt, Noa1, Noazfp, Nob1, Nobox, Noc3l, Noc4l, Noct, Nod1, Nod2, Nog, Nol10,
Nol11, Nol12, Nol3, Nol4, Nol4l, Nol6, Nol8, Nol9, Nolc1, Nomo1, Nono, Nop14, Nop16, Nop2, Nop53, Nop56, Nop58, Nopchap1, Nos1, Nos1ap, Nos3, Nosip, Notch1, Notch3, Notch4,
Noto, Notum, Nova1, Nova2, Nox1, Nox4, Noxa1, Noxo1, Noxred1, Npas1, Npas2, Npas4, Npat, Npb, Npc1, Npc1l1, Npc2, Npcd, Npdc1, Npepl1, Npepps, Npff, Npffr1, Npffr2, Nphp1,
Nphp3, Nphp4, Nphs1, Nphs2, Npl, Nploc4, Npm1, Npm2, Npnt, Nppa, Nppb, Nppc, Npr1, Npr2, Npr3, Nprl2, Nprl3, Npsr1, Nptn, Nptx1, Nptx2, Nptxr, Npw, Npy, Npy2r,
Npy4r, Npy5r, Nqo1, Nqo2, Nr0b1, Nr0b2, Nr1d1, Nr1d2, Nr1h2, Nr1h3, Nr2c1, Nr2c2, Nr2c2ap, Nr2e1, Nr2e3, Nr2f1, Nr2f2, Nr2f6, Nr3c2, Nr4a1, Nr4a2, Nr4a3, Nr5a1, Nr5a2, Nr6a1,
Nradd, Nrap, Nrarp, Nras, Nrbf2, Nrbp1, Nrbp2, Nrdc, Nrde2, Nrep, Nrf1, Nrg1, Nrg2, Nrg3, Nrg4, Nrgn, Nrip1, Nrip2, Nrip3, Nrk, Nrm, Nrn1, Nrn1l, Nrp1, Nrp2,
Nrros, Nrsn1, Nrsn2, Nrtn, Nrxn1, Nrxn2, Nrxn3, Nsa2, Nsd2, Nsd3, Nsdhl, Nsf, Nsfl1c, Nsg1, Nsg2, Nsl1, Nsmaf, Nsmce1, Nsmce2, Nsmce3, Nsmce4a, Nsmf, Nsrp1, Nsun2, Nsun3,
Nsun4, Nsun5, Nsun6, Nsun7, Nt5c, Nt5c1a, Nt5c2, Nt5c3, Nt5c3b, Nt5dc1, Nt5dc3, Nt5e, Nt5el, Nt5m, Ntan1, Ntaq1, Ntf5, Nthl1, Ntm, Ntmt1, Ntmt2, Ntn1, Ntn3, Ntn4, Ntn5,
Ntng1, Ntng2, Ntpcr, Ntrk1, Ntrk2, Ntrk3, Ntsr1, Nuak1, Nuak2, Nub1, Nubp1, Nubp2, Nubpl, Nucb1, Nucb2, Nucks1, Nucleolin, Nudc, Nudcd1, Nudcd2, Nudcd3, Nudt1, Nudt10, Nudt11, Nudt12,
Nudt14, Nudt16, Nudt16l1, Nudt17, Nudt18, Nudt19, Nudt2, Nudt21, Nudt22, Nudt3, Nudt4, Nudt6, Nudt7, Nudt8, Nudt9, Nuf2, Nufip1, Nufip2, Nuggc, Numa1, Numb, Numbl, Nup107, Nup133, Nup153,
Nup155, Nup188, Nup205, Nup210, Nup210l, Nup214, Nup35, Nup37, Nup42, Nup43, Nup50, Nup54, Nup58, Nup62cl, Nup85, Nup88, Nup93, Nupr1, Nupr2, Nus1, Nusap1, Nutf2, Nvl, Nwd1, Nwd2,
Nxf1, Nxf2, Nxn, Nxpe3, Nxpe5, Nxph1, Nxph2, Nxph4, Nxt1, Nxt2, Nyap1, Nynrin, Oaf, Oard1, Oas1b, Oas1f, Oas1g, Oas1h, Oas3, Oasl1, Oasl2, Oat, Oaz1, Oaz2, Obp1a,
Obp2b, Obscn, Obsl1, Oc90, Oca2, Ocel1, Ociad1, Ociad2, Ocln, Ocm, Ocrl, Ocstamp, Odad1, Odad2, Odad4, Odc1, Odf2, Odf2l, Odr4, Ofd1, Oga, Ogdh, Ogdhl, Ogfod1, Ogfod2,
Ogfod3, Ogfr, Ogfrl1, Ogg1, Oip5, Oit3, Ola1, Olfm1, Olfm3, Olfml2a, Olfml2b, Olfml3, Olig1, Olig2, Oma1, Onecut1, Onecut2, Onecut3, Opa1, Opa3, Opcml, Ophn1, Oplah, Opn3, Oprk1,
Oprm1, Optc, Optn, Or10ah1-ps1, Or10ak16, Or10al6, Or10am5, Or10g3, Or10g6, Or10k2, Or10n1, Or10q1b, Or10z1, Or11m3, Or13c7, Or14a259, Or14j2, Or1ab2, Or1f19, Or2a5, Or2t43, Or2t45, Or2v2, Or2w3, Or2w3b,
Or2z9, Or4a47, Or4b1b, Or51a6, Or51ac3, Or51ai2, Or51b4, Or51i2, Or52j3, Or52n4, Or55b10, Or56a4, Or5ak24, Or5an1, Or5b99, Or5m10b, Or6b3, Or6c38, Or6c76, Or6c8b, Or6d12, Or6f2, Or7e175, Or8b53, Or8b8,
Or9r3, Or9s15, Orai1, Orai2, Orai3, Orc2, Orc3, Orc4, Orc5, Orc6, Ormdl1, Ormdl2, Os9, Osbp, Osbp2, Osbpl10, Osbpl1a, Osbpl2, Osbpl3, Osbpl5, Osbpl6, Osbpl7, Osbpl8, Osbpl9, Oscp1,
Oser1, Osgep, Osgepl1, Osgin1, Osgin2, Osmr, Osr2, Ost4, Ostc, Ostf1, Ostm1, Otoa, Otof, Otog, Otop1, Otop2, Otop3, Otos, Otp, Otub1, Otub2, Otud1, Otud3, Otud4, Otud5,
Otud6b, Otud7a, Otud7b, Otulin, Otulinl, Otx1, Ovca2, Ovol1, Ovol2, Oxct1, Oxct2a, Oxct2b, Oxld1, Oxnad1, Oxr1, Oxsm, Oxsr1, Oxt, Oxtr, P2rx1, P2rx2, P2rx3, P2rx4, P2rx5, P2rx7,
P2ry1, P2ry14, P2ry2, P2ry4, P2ry6, P3h1, P3h2, P3h3, P3h4, P3r3urf, P4ha1, P4ha2, P4ha3, P4hb, P4htm, Pa2g4, Pabir1, Pabir2, Pabpc1, Pabpc1l, Pabpc2, Pabpc4, Pabpc4l, Pabpc5, Pabpc6,
Pabpn1, Pacrg, Pacrgl, Pacs1, Pacs2, Pacsin1, Pacsin2, Pacsin3, Padi1, Padi2, Padi3, Padi4, Paf1, Pafah1b1, Pafah1b2, Pafah1b3, Pafah2, Pag1, Pagr1a, Pagr1b, Paics, Paip1, Paip2, Paip2b, Pak1,
Pak1ip1, Pak3, Pak4, Pak5, Pak6, Pakap, Palb2, Pald1, Palld, Palm, Palm3, Palmd, Pals1, Pals2, Pam, Pam16, Pamr1, Pan3, Pank1, Pank2, Pank3, Pank4, Panx2, Paox, Papln,
Papola, Papolb, Papolg, Pappa2, Papss1, Paqr3, Paqr4, Paqr5, Paqr6, Paqr7, Paqr8, Paqr9, Pard3, Pard3b, Pard6a, Pard6b, Parg, Park7, Parl, Parm1, Parn, Parp11, Parp12, Parp14, Parp2,
Parp3, Parp4, Parp6, Parp8, Parp9, Parpbp, Pars2, Parva, Parvb, Parvg, Pasd1, Pask, Pate1, Pate2, Pate4, Patj, Patl1, Patl2, Patz1, Pawr, Pax1, Pax2, Pax3, Pax4, Pax5,
Pax6, Pax7, Pax8, Pax9, Paxbp1, Paxip1, Paxx, Pbdc1, Pbk, Pbld1, Pbld2, Pbp2, Pbrm1, Pbx1, Pbx2, Pbx3, Pbx4, Pcbd1, Pcbd2, Pcbp1, Pcbp2, Pcbp3, Pcbp4, Pcca, Pccb,
Pcdh1, Pcdh10, Pcdh11x, Pcdh15, Pcdh17, Pcdh18, Pcdh19, Pcdh7, Pcdh8, Pcdh9, Pcdha11, Pcdha4, Pcdha4b, Pcdha5, Pcdhac1, Pcdhga1, Pcdhga12, Pcdhga7, Pcdhga9, Pcdhgb5, Pcdhgb6, Pcdhgc3, Pcdhgc4, Pced1a, Pced1b,
Pcf11, Pcgf1, Pcgf2, Pcgf3, Pcgf5, Pcgf6, Pcid2, Pcif1, Pck2, Pclaf, Pcmt1, Pcmtd1, Pcmtd2, Pcna, Pcnp, Pcnt, Pcnx1, Pcnx2, Pcnx3, Pcnx4, Pcolce, Pcolce2, Pcp4, Pcsk1n, Pcsk2,
Pcsk4, Pcsk5, Pcsk6, Pcsk7, Pctp, Pcx, Pcyox1, Pcyox1l, Pcyt1a, Pcyt1b, Pcyt2, Pdap1, Pdcd10, Pdcd11, Pdcd2, Pdcd2l, Pdcd4, Pdcd5, Pdcd6, Pdcd6ip, Pdcl, Pdcl2, Pdcl3, Pde10a, Pde11a,
Pde1a, Pde1b, Pde1c, Pde2a, Pde3b, Pde4a, Pde4b, Pde4c, Pde4d, Pde4dip, Pde5a, Pde6b, Pde6d, Pde7a, Pde7b, Pde8a, Pde8b, Pde9a, Pdf, Pdgfa, Pdgfb, Pdgfc, Pdgfd, Pdgfra, Pdgfrb,
Pdgfrl, Pdha1, Pdhb, Pdhx, Pdia3, Pdia4, Pdia5, Pdia6, Pdk1, Pdk2, Pdk3, Pdk4, Pdlim1, Pdlim2, Pdlim3, Pdlim4, Pdlim5, Pdlim7, Pdp1, Pdp2, Pdpk1, Pdpn, Pdpr, Pdrg1, Pds5a,
Pds5b, Pdss1, Pdss2, Pdx1, Pdxdc1, Pdxk, Pdxp, Pdyn, Pdzd11, Pdzd2, Pdzd4, Pdzd7, Pdzd8, Pdzd9, Pdzk1, Pdzk1ip1, Pdzrn3, Pea15a, Pear1, Pebp1, Pecam1, Pecr, Peds1, Pef1, Peg10,
Peli1, Peli2, Peli3, Pelo, Pelp1, Pemt, Penk, Pepd, Per1, Per2, Per3, Perp, Pes1, Pet117, Pex1, Pex10, Pex11a, Pex11b, Pex11g, Pex12, Pex13, Pex14, Pex16, Pex19, Pex26,
Pex3, Pex5, Pex6, Pex7, Pf4, Pfas, Pfdn2, Pfdn4, Pfdn5, Pfdn6, Pfkfb1, Pfkfb2, Pfkfb3, Pfkfb4, Pfkl, Pfkp, Pfn1, Pfn2, Pfn4, Pgam1, Pgam5, Pgap1, Pgap2, Pgap3, Pgap4,
Pgap6, Pgbd1, Pgbd5, Pgd, Pgf, Pgghg, Pggt1b, Pgk1, Pgls, Pglyrp2, Pglyrp4, Pgm1, Pgm2, Pgm2l1, Pgm3, Pgm5, Pgp, Pgpep1, Pgpep1l, Pgr15l, Pgrmc1, Pgrmc2, Pgs1, Phactr1, Phactr2,
Phactr3, Phactr4, Phax, Phb2, Phc2, Phc3, Pheta1, Pheta2, Phex, Phf1, Phf10, Phf12, Phf13, Phf14, Phf19, Phf2, Phf20, Phf20l1, Phf21a, Phf21b, Phf23, Phf24, Phf3, Phf5a, Phf6,
Phf7, Phf8, Phip, Phka1, Phka2, Phkb, Phkg1, Phkg2, Phlda1, Phlda2, Phlda3, Phldb1, Phldb2, Phldb3, Phlpp1, Phlpp2, Phospho1, Phospho2, Phox2a, Phox2b, Phpt1, Phrf1, Phtf1, Phtf2, Phxr2,
Phyh, Phyhd1, Phyhip, Phyhipl, Phykpl, Pi16, Pi4k2a, Pi4ka, Pi4kb, Pianp, Pias1, Pias2, Pias3, Pias4, Pibf1, Picalm, Pick1, Pid1, Pidd1, Pierce2, Piezo1, Piezo2, Piga, Pigb, Pigc,
Pigf, Pigg, Pigh, Pigl, Pign, Pigo, Pigp, Pigq, Pigt, Pigu, Pigv, Pigw, Pigx, Pigyl, Pigz, Pih1d1, Pih1d2, Pik3ap1, Pik3c2a, Pik3c2b, Pik3c3, Pik3ca, Pik3cb, Pik3cd, Pik3cg,
Pik3ip1, Pik3r1, Pik3r2, Pik3r3, Pik3r4, Pik3r5, Pik3r6, Pikfyve, Pim2, Pimreg, Pin1, Pin4, Pink1, Pinx1, Pip4k2a, Pip4k2b, Pip4k2c, Pip4p1, Pip4p2, Pip5k1a, Pip5k1b, Pip5k1c, Pip5kl1, Pipox, Pir,
Pisd, Pithd1, Pitpna, Pitpnb, Pitpnc1, Pitpnm1, Pitpnm2, Pitpnm3, Pitrm1, Pitx1, Pitx2, Pitx3, Piwil1, Piwil2, Piwil4, Pja1, Pja2, Pjvk, Pkd1, Pkd1l2, Pkd2, Pkd2l2, Pkdcc, Pkdrej, Pkhd1l1,
Pkia, Pkib, Pkig, Pklr, Pkm, Pkmyt1, Pkn1, Pkn2, Pkn3, Pknox1, Pknox2, Pkp1, Pkp2, Pkp3, Pkp4, Pla2g12a, Pla2g12b, Pla2g15, Pla2g1b, Pla2g2c, Pla2g2d, Pla2g2f, Pla2g3, Pla2g4a, Pla2g4b,
Pla2g4f, Pla2g5, Pla2g6, Pla2g7, Pla2r1, Plaa, Plaat1, Plaat3, Plaat5, Plag1, Plagl1, Plagl2, Plat, Plau, Plaur, Plb1, Plbd1, Plbd2, Plcb1, Plcb2, Plcb3, Plcb4, Plcd1, Plcd3, Plce1,
Plcg1, Plch1, Plch2, Plcl1, Plcl2, Plcxd1, Plcxd2, Pld1, Pld2, Pld3, Pld5, Pld6, Plec, Plek2, Plekha1, Plekha2, Plekha3, Plekha4, Plekha5, Plekha6, Plekha7, Plekha8, Plekhb1, Plekhb2, Plekhd1,
Plekhf1, Plekhf2, Plekhg1, Plekhg2, Plekhg3, Plekhg4, Plekhg5, Plekhg6, Plekhh1, Plekhh2, Plekhh3, Plekhj1, Plekhm1, Plekhm2, Plekhm3, Plekho1, Plekho2, Plet1, Plg, Plgrkt, Plin1, Plin2, Plin3, Plin4, Plin5,
Plk1, Plk2, Plk3, Plk5, Pllp, Plod1, Plod2, Plod3, Plp2, Plpbp, Plpp1, Plpp2, Plpp4, Plpp5, Plpp6, Plpp7, Plppr1, Plppr2, Plppr3, Plppr4, Plppr5, Plrg1, Pls1, Pls3, Plscr1,
Plscr2, Plscr3, Pltp, Plxdc1, Plxdc2, Plxna1, Plxna2, Plxna3, Plxna4, Plxnb1, Plxnb2, Plxnb3, Plxnc1, Plxnd1, Pm20d1, Pm20d2, Pmaip1, Pmepa1, Pmf1, Pml, Pmm1, Pmm2, Pmp22, Pmpca, Pmpcb,
Pms1, Pms2, Pmvk, Pnck, Pnisr, Pnkd, Pnkp, Pnldc1, Pnliprp1, Pnliprp2, Pnma1, Pnma2, Pnma3, Pnma8b, Pnmt, Pnn, Pno1, Pnp, Pnpla1, Pnpla2, Pnpla3, Pnpla6, Pnpla7, Pnpo, Pnpt1,
Pnrc1, Pnrc2, Poc1a, Poc1b, Poc5, Podn, Podnl1, Podxl, Podxl2, Pof1b, Pofut1, Pofut2, Pofut4, Pogk, Poglut1, Poglut3, Pogz, Pola1, Pola2, Polb, Pold1, Pold2, Pold3, Pold4, Poldip2,
Poldip3, Pole, Pole2, Pole3, Pole4, Polg, Polg2, Polh, Poli, Polk, Poll, Polm, Poln, Polq, Polr1a, Polr1b, Polr1c, Polr1d, Polr1e, Polr1f, Polr1g, Polr1h, Polr1has, Polr2a, Polr2b,
Polr2c, Polr2d, Polr2e, Polr2f, Polr2g, Polr2h, Polr2i, Polr2j, Polr2l, Polr2m, Polr3a, Polr3b, Polr3c, Polr3d, Polr3e, Polr3g, Polr3gl, Polrmt, Pom121, Pom121l12, Pom121l2, Pomc, Pomgnt1, Pomgnt2, Pomk,
Pomp, Pomt1, Pomt2, Pon2, Pon3, Pop1, Pop4, Pop5, Pop7, Popdc1, Popdc3, Por, Porcn, Postn, Pot1a, Pot1b, Pou2af1, Pou2af3, Pou2f1, Pou2f2, Pou3f2, Pou3f3, Pou3f4, Pou4f1, Pou4f2,
Pou4f3, Pou5f2, Pou6f1, Ppa1, Ppa2, Ppan, Ppara, Ppard, Ppargc1b, Ppat, Ppcdc, Ppcs, Ppdpf, Ppef2, Ppfia1, Ppfia2, Ppfia3, Ppfia4, Ppfibp1, Ppfibp2, Pphln1, Ppia, Ppib, Ppic, Ppid,
Ppie, Ppif, Ppig, Ppih, Ppil1, Ppil2, Ppil3, Ppil4, Ppil6, Ppip5k1, Ppip5k2, Ppl, Ppm1a, Ppm1b, Ppm1d, Ppm1e, Ppm1f, Ppm1g, Ppm1h, Ppm1j, Ppm1l, Ppm1m, Ppm1n, Ppme1, Ppox,
Ppp1ca, Ppp1cb, Ppp1cc, Ppp1r10, Ppp1r12a, Ppp1r12b, Ppp1r12c, Ppp1r13b, Ppp1r13l, Ppp1r14a, Ppp1r14b, Ppp1r14bl, Ppp1r15a, Ppp1r15b, Ppp1r16a, Ppp1r16b, Ppp1r18, Ppp1r2, Ppp1r21, Ppp1r26, Ppp1r27, Ppp1r35, Ppp1r36, Ppp1r3b, Ppp1r3c,
Ppp1r3d, Ppp1r3e, Ppp1r3f, Ppp1r3g, Ppp1r42, Ppp1r7, Ppp1r8, Ppp1r9a, Ppp1r9b, Ppp2ca, Ppp2cb, Ppp2r1a, Ppp2r1b, Ppp2r2b, Ppp2r2c, Ppp2r2d, Ppp2r3a, Ppp2r3d, Ppp2r5a, Ppp2r5e, Ppp3ca, Ppp3cb, Ppp3cc, Ppp3r1, Ppp3r2,
Ppp4c, Ppp4r1, Ppp4r2, Ppp4r3a, Ppp4r3b, Ppp4r4, Ppp5c, Ppp6r1, Pprc1, Ppt1, Ppt2, Pptc7, Ppwd1, Ppy, Pqbp1, Pradc1, Prag1, Pramel1, Pramel13, Prc1, Prcd, Prcp, Prdm1, Prdm10, Prdm11,
Prdm12, Prdm13, Prdm14, Prdm15, Prdm16, Prdm2, Prdm4, Prdm5, Prdm6, Prdm8, Prdm9, Prdx1, Prdx2, Prdx3, Prdx4, Prdx5, Prdx6, Preb, Prelid1, Prelid3a, Prelid3b, Prelp, Prep, Prepl, Prex1,
Prex2, Prf1, Prickle1, Prickle2, Prickle3, Prickle4, Prim2, Prima1, Primpol, Prkaa1, Prkaa2, Prkab1, Prkaca, Prkacb, Prkag1, Prkag2, Prkag3, Prkar1a, Prkar1b, Prkar2a, Prkar2b, Prkca, Prkcb, Prkcd, Prkce,
Prkcg, Prkch, Prkcq, Prkcsh, Prkcz, Prkd1, Prkd3, Prkdc, Prkg1, Prkg2, Prkn, Prkra, Prkrip1, Prkx, Prl3b1, Prlh, Prlhr, Prlr, Prm2, Prm3, Prmt2, Prmt3, Prmt5, Prmt6, Prmt7,
Prmt8, Prmt9, Prn, Prnp, Prob1, Proc, Proca1, Procr, Prodh, Prodh2, Prok1, Prok2, Prokr1, Prokr2, Prom1, Prom2, Prop1, Prorp, Prorsd1, Pros1, Proser1, Proser2, Proser3, Prox1, Proz,
Prpf19, Prpf3, Prpf38a, Prpf38b, Prpf39, Prpf40a, Prpf40b, Prpf6, Prpf8, Prps1, Prps1l3, Prps2, Prpsap1, Prpsap2, Prr11, Prr12, Prr14, Prr14l, Prr15, Prr15l, Prr16, Prr18, Prr19, Prr29, Prr3,
Prr33, Prr36, Prr5, Prr7, Prrc1, Prrc2a, Prrc2b, Prrc2c, Prrg1, Prrg2, Prrg3, Prrg4, Prrt1, Prrt1b, Prrt2, Prrt3, Prrt4, Prrx1, Prrx2, Prss12, Prss16, Prss21, Prss23, Prss27, Prss32,
Prss35, Prss36, Prss38, Prss39, Prss40, Prss41, Prss42, Prss44, Prss45, Prss46, Prss47, Prss48, Prss50, Prss51, Prss53, Prss54, Prss55, Prss56, Prss57, Prtn3, Prune1, Prune2, Prx, Prxl2a, Prxl2b,
Psap, Psapl1, Psat1, Psca, Psd, Psd2, Psd3, Psd4, Psen1, Psen2, Psip1, Pskh1, Psma1, Psma2, Psma4, Psma5, Psma6, Psma7, Psma8, Psmb1, Psmb3, Psmb4, Psmb5, Psmb6, Psmb7,
Psmb8, Psmb9, Psmc2, Psmc3, Psmc3ip, Psmc4, Psmc5, Psmc6, Psmd1, Psmd10, Psmd11, Psmd12, Psmd13, Psmd14, Psmd2, Psmd3, Psmd4, Psmd5, Psmd7, Psmd8, Psmd9, Psme1, Psme2, Psme3, Psme3ip1,
Psme4, Psmf1, Psmg1, Psmg2, Psmg4, Pspc1, Psph, Psrc1, Pstk, Pstpip1, Pstpip2, Ptbp1, Ptbp2, Ptbp3, Ptcd1, Ptcd2, Ptcd3, Ptch1, Ptch2, Ptchd1, Ptchd1as, Ptchd3, Ptcra, Ptdss1, Ptdss2,
Pten, Pter, Ptf1a, Ptgds, Ptger1, Ptger3, Ptger4, Ptges, Ptges2, Ptges3, Ptges3l, Ptgfrn, Ptgis, Ptgr2, Ptgr3, Ptgs1, Ptgs2, Pth1r, Pth2, Pth2r, Pthlh, Ptk2, Ptk2b, Ptk7, Ptma,
Ptms, Ptn, Ptov1, Ptp4a1, Ptp4a2, Ptp4a3, Ptpa, Ptpdc1, Ptpn1, Ptpn11, Ptpn12, Ptpn13, Ptpn14, Ptpn18, Ptpn2, Ptpn20, Ptpn21, Ptpn23, Ptpn3, Ptpn4, Ptpn5, Ptpn6, Ptpn7, Ptpn9, Ptpra,
Ptprb, Ptprc, Ptprd, Ptpre, Ptprf, Ptprg, Ptprj, Ptprk, Ptprm, Ptprn, Ptprn2, Ptpro, Ptprr, Ptprs, Ptprt, Ptpru, Ptprz1, Ptrh1, Ptrh2, Ptrhd1, Pts, Pttg1, Pttg1ip, Pttg1ip2, Puf60,
Pum1, Pum2, Pum3, Pura, Purb, Purg, Pus1, Pus10, Pus3, Pus7, Pus7l, Pusl1, Pvalb, Pvr, Pwp2, Pwwp2a, Pwwp2b, Pwwp3a, Pwwp3b, Pxdc1, Pxdn, Pxk, Pxmp2, Pxmp4, Pxn,
Pxylp1, Pycr1, Pycr3, Pygl, Pygm, Pygo1, Pygo2, Pym1, Pyroxd1, Pyroxd2, Pyurf, Qars1, Qdpr, Qki, Qng1, Qpctl, Qrfpr, Qrfprl, Qrich1, Qrich2, Qrsl1, Qser1, Qsox1, Qtgal, Qtman,
Qtrt1, Qtrt2, R3hcc1, R3hcc1l, R3hdm1, R3hdm2, R3hdm4, R3hdml, Rab10, Rab11a, Rab11b, Rab11fip1, Rab11fip2, Rab11fip3, Rab11fip4, Rab11fip5, Rab12, Rab13, Rab14, Rab15, Rab17, Rab18, Rab19, Rab1a, Rab1b,
Rab20, Rab21, Rab22a, Rab23, Rab24, Rab25, Rab26, Rab27a, Rab27b, Rab28, Rab29, Rab2a, Rab2b, Rab30, Rab31, Rab33a, Rab33b, Rab34, Rab35, Rab36, Rab37, Rab38, Rab39a, Rab3a, Rab3b,
Rab3c, Rab3d, Rab3gap1, Rab3gap2, Rab3il1, Rab3ip, Rab40b, Rab40c, Rab43, Rab44, Rab4a, Rab4b, Rab5a, Rab5b, Rab5c, Rab5if, Rab6b, Rab7, Rab7b, Rab8a, Rab8b, Rab9, Rab9b, Rabep1, Rabep2,
Rabepk, Rabgap1, Rabgap1l, Rabgef1, Rabggta, Rabggtb, Rabif, Rabl2, Rabl3, Rabl6, Rac1, Rac2, Rac3, Racgap1, Rack1, Rad1, Rad17, Rad18, Rad23a, Rad23b, Rad50, Rad51, Rad51ap1, Rad51ap2, Rad51b,
Rad51c, Rad51d, Rad52, Rad54b, Rad54l, Rad54l2, Rad9b, Radil, Rae1, Raet1e, Raf1, Rag1, Rai1, Rai14, Rai2, Rala, Ralb, Ralbp1, Ralgapa1, Ralgapa2, Ralgapb, Ralgds, Ralgps1, Ralgps2, Raly,
Ramac, Ramacl, Ramp1, Ramp2, Ramp3, Ran, Ranbp1, Ranbp10, Ranbp17, Ranbp2, Ranbp6, Ranbp9, Rangap1, Rangrf, Rap1a, Rap1b, Rap1gap, Rap1gap2, Rap1gds1, Rap2a, Rap2c, Rapgef1, Rapgef2, Rapgef3, Rapgef4,
Rapgef6, Rapgefl1, Raph1, Rapsn, Rara, Rarb, Rarg, Rars1, Rars2, Rasa1, Rasa2, Rasa3, Rasa4, Rasal1, Rasal2, Rasal3, Rasd1, Rasd2, Rasef, Rasgef1a, Rasgef1b, Rasgef1c, Rasgrf1, Rasgrf2, Rasgrp1,
Rasgrp2, Rasgrp4, Rasip1, Rasl10a, Rasl10b, Rasl11a, Rasl11b, Rasl12, Rasl2-9, Rassf1, Rassf10, Rassf2, Rassf3, Rassf4, Rassf5, Rassf6, Rassf7, Rassf8, Rassf9, Raver1, Raver2, Rax, Rb1, Rb1cc1, Rbak,
Rbbp4, Rbbp5, Rbbp6, Rbbp7, Rbbp8, Rbbp8nl, Rbbp9, Rbck1, Rbfa, Rbfox2, Rbfox3, Rbis, Rbks, Rbl1, Rbl2, Rbm10, Rbm11, Rbm12b1, Rbm12b2, Rbm14, Rbm15, Rbm15b, Rbm18, Rbm19, Rbm20,
Rbm22, Rbm24, Rbm25, Rbm26, Rbm27, Rbm3, Rbm33, Rbm34, Rbm38, Rbm39, Rbm42, Rbm43, Rbm45, Rbm46, Rbm47, Rbm48, Rbm4b, Rbm5, Rbm6, Rbm7, Rbm8a, Rbms1, Rbms2, Rbms3, Rbmx,
Rbmx2, Rbmxl1, Rbmxl2, Rbp4, Rbp7, Rbpj, Rbpjl, Rbpms, Rbpms2, Rbsn, Rbx1, Rc3h1, Rc3h2, Rcan1, Rcan2, Rcan3, Rcbtb1, Rcbtb2, Rcc1, Rcc1l, Rcc2, Rccd1, Rce1, Rchy1, Rcl1,
Rcn2, Rcn3, Rcor1, Rcor2, Rcor3, Rcsd1, Rcvrn, Rd3, Rdh10, Rdh13, Rdh14, Rdh16, Rdh5, Rdh8, Rdm1, Rec114, Rec8, Reck, Recql, Recql4, Recql5, Reep1, Reep2, Reep3, Reep6,
Rela, Relb, Relch, Rell1, Rell2, Reln, Relt, Rem1, Rem2, Ren1, Renbp, Repin1, Reps1, Rer1, Rere, Rerg, Resf1, Resp18, Rest, Retn, Retreg1, Retreg2, Retreg3, Retsat, Rev1,
Rev3l, Rex1bd, Rexo1, Rexo2, Rexo4, Rexo5, Rfc1, Rfc2, Rfc3, Rfc4, Rfc5, Rfesd, Rffl, Rfk, Rflna, Rflnb, Rfng, Rfpl4b, Rft1, Rftn1, Rfwd3, Rfx1, Rfx2, Rfx3, Rfx4,
Rfx5, Rfx6, Rfx7, Rfx8, Rfxank, Rfxap, Rgcc, Rgl1, Rgl2, Rgl3, Rgma, Rgmb, Rgp1, Rgs10, Rgs11, Rgs12, Rgs14, Rgs16, Rgs17, Rgs19, Rgs2, Rgs20, Rgs22, Rgs3, Rgs4,
Rgs5, Rgs6, Rgs7, Rgs8, Rgs9, Rgs9bp, Rhbdd1, Rhbdd2, Rhbdd3, Rhbdf1, Rhbdf2, Rhbdl1, Rhbdl2, Rhbdl3, Rhbg, Rhcg, Rhd, Rheb, Rhebl1, Rhno1, Rho, Rhoa, Rhob, Rhobtb1, Rhobtb3,
Rhoc, Rhod, Rhof, Rhog, Rhoh, Rhoj, Rhoq, Rhot1, Rhot2, Rhou, Rhox12, Rhox2f, Rhox7a, Rhpn1, Rhpn2, Ribc1, Ribc2, Ric1, Ric3, Ric8a, Ric8b, Rictor, Rida, Rif1, Rigi,
Riiad1, Rilp, Rilpl1, Rilpl2, Rimbp2, Rimkla, Rimklb, Rims1, Rims2, Rims3, Rims4, Rin1, Rin2, Rin3, Ring1, Rinl, Riok1, Riok2, Riok3, Riox1, Riox2, Ripk1, Ripk2, Ripk3, Ripk4,
Ripor1, Ripor2, Ripor3, Ripply1, Ripply2, Ripply3, Rit1, Rita1, Rlbp1, Rlf, Rlim, Rln1, Rln3, Rmc1, Rmdn1, Rmdn3, Rmi1, Rmi2, Rmnd1, Rmnd5a, Rmnd5b, Rmp64, Rnase13, Rnase2a, Rnase4,
Rnaseh1, Rnaseh2a, Rnaseh2b, Rnaseh2c, Rnasek, Rnasel, Rnaset2a, Rnaset2b, Rnd1, Rnd2, Rnf10, Rnf103, Rnf11, Rnf111, Rnf112, Rnf113a1, Rnf113a2, Rnf114, Rnf115, Rnf121, Rnf122, Rnf123, Rnf126, Rnf128, Rnf13,
Rnf130, Rnf135, Rnf138, Rnf138rt1, Rnf139, Rnf14, Rnf141, Rnf144a, Rnf144b, Rnf145, Rnf146, Rnf149, Rnf152, Rnf157, Rnf166, Rnf167, Rnf168, Rnf169, Rnf17, Rnf170, Rnf181, Rnf182, Rnf183, Rnf185, Rnf187,
Rnf19a, Rnf19b, Rnf2, Rnf20, Rnf207, Rnf208, Rnf212, Rnf213, Rnf214, Rnf215, Rnf216, Rnf217, Rnf220, Rnf222, Rnf225, Rnf227, Rnf24, Rnf25, Rnf26rt, Rnf31, Rnf32, Rnf38, Rnf39, Rnf4, Rnf40,
Rnf41, Rnf43, Rnf44, Rnf5, Rnf6, Rnf7, Rnf7l, Rnf8, Rnft1, Rnft2, Rngtt, Rnmt, Rnpc3, Rnpep, Rnpepl1, Ro60, Robo2, Robo3, Rock1, Rock2, Rogdi, Rom1, Romo1, Ropn1, Ropn1l,
Ror1, Ror2, Rora, Rorb, Rorc, Rp1, Rp2, RP23-233O1.1, Rp9, Rpa1, Rpa3, Rpain, Rpap1, Rpap2, Rpap3, Rpe, Rpf1, Rpgr, Rpgrip1, Rpgrip1l, Rph3a, Rph3al, Rpia, Rpl10, Rpl10a,
Rpl10l, Rpl11, Rpl12, Rpl13, Rpl13a, Rpl14, Rpl15, Rpl18, Rpl18a, Rpl19, Rpl21, Rpl22, Rpl22l1, Rpl23, Rpl23a, Rpl24, Rpl26, Rpl27, Rpl27a, Rpl28, Rpl29, Rpl3, Rpl30, Rpl31, Rpl34,
Rpl35, Rpl35a, Rpl36a, Rpl37, Rpl38, Rpl39, Rpl39l, Rpl4, Rpl41, Rpl5, Rpl6, Rpl7, Rpl7a, Rpl9, Rplp0, Rplp1, Rplp2, Rpn2, Rpp14, Rpp21, Rpp25, Rpp25l, Rpp30, Rpp40, Rprd1a,
Rprd1b, Rprd2, Rprm, Rprml, Rps10, Rps11, Rps12, Rps14, Rps15, Rps15a, Rps16, Rps17, Rps18, Rps19, Rps19bp1, Rps2, Rps20, Rps21, Rps23, Rps23rg1, Rps25, Rps26, Rps27, Rps27a, Rps27l,
Rps28, Rps29, Rps3, Rps3a1, Rps4x, Rps5, Rps6, Rps6ka1, Rps6ka2, Rps6ka3, Rps6ka4, Rps6ka6, Rps6kb1, Rps6kb2, Rps6kc1, Rps6kl1, Rps8, Rps9, Rpsa, Rptor, Rpusd1, Rpusd2, Rpusd3, Rpusd4, Rrad,
Rraga, Rragb, Rragc, Rragd, Rras, Rras2, Rrbp1, Rreb1, Rrm2, Rrm2b, Rrp15, Rrp1b, Rrp36, Rrp7a, Rrp8, Rrp9, Rsad1, Rsad2, Rsbn1, Rsbn1l, Rsf1, Rsl1, Rsl1d1, Rsl24d1, Rsph10b,
Rsph14, Rsph3a, Rsph3b, Rsph6a, Rspo1, Rspo3, Rspo4, Rspry1, Rsrc1, Rsrp1, Rsu1, Rtbdn, Rtca, Rtcb, Rtel1, Rtf1, Rtf2, Rtkn, Rtkn2, Rtl4, Rtl5, Rtl6, Rtl8b, Rtn1, Rtn2,
Rtn3, Rtn4, Rtn4ip1, Rtn4r, Rtn4rl1, Rtn4rl2, Rtp4, Rttn, Rubcn, Rufy1, Rufy2, Rufy3, Rufy4, Rundc3a, Rundc3b, Runx1t1, Runx2, Runx3, Rusc1, Rusc2, Rusf1, Ruvbl1, Ruvbl2, Rwdd1, Rwdd2a,
Rwdd2b, Rwdd3, Rwdd4a, Rxfp1, Rxfp4, Rxra, Rxrb, Rxrg, Rxylt1, Rybp, Ryk, Ryr1, Ryr3, S100a1, S100a10, S100a11, S100a13, S100a14, S100a16, S100a3, S100a4, S100a6, S100a7a, S100a8, S100b,
S100pbp, S1pr1, S1pr3, S1pr5, Saal1, Sack1a, Sack1b, Sack1c, Sack1d, Sack1e, Sack1f, Sack1g, Sack1h, Sacm1l, Sacs, Safb, Safb2, Sall3, Sall4, Samd1, Samd10, Samd11, Samd12, Samd13, Samd14,
Samd15, Samd4, Samd5, Samd8, Samd9l, Samhd1, Samtor, Sanbr, Sap25, Sap30, Sap30bp, Sap30l, Sapcd2, Sar1a, Sar1b, Saraf, Sardh, Sarm1, Sart3, Sash1, Sash3, Sass6, Sat1, Sat2, Satb1,
Satb2, Sav1, Saxo1, Saxo2, Saxo4, Saxo6, Saysd1, Sbds, Sbf1, Sbf2, Sbk1, Sbk2, Sbno1, Sbno2, Sbp, Sbpl, Sbsn, Sbspon, Sc5d, Scaf1, Scaf11, Scaf4, Scaf8, Scai, Scamp2,
Scamp3, Scamp4, Scamp5, Scand1, Scap, Scara3, Scara5, Scarb1, Scarb2, Scarf1, Scarf2, Scart2, Sccpdh, Scd1, Scd4, Scfd1, Scfd2, Scg2, Scg3, Scg5, Scgb1c1, Scgn, Schip1, Scin, Sclt1,
Scly, Scmh1, Scml2, Scml4, Scn10a, Scn1a, Scn1b, Scn2a, Scn2b, Scn3b, Scn4a, Scn4b, Scn5a, Scn8a, Scn9a, Scnm1, Scnn1a, Scnn1b, Scnn1g, Sco1, Sco2, Scoc, Scp2, Scpep1, Scrib,
Scrn1, Scrn2, Scrn3, Scrt1, Scrt2, Sct, Scube1, Scube2, Scube3, Scx, Scyl1, Scyl2, Scyl3, Sdad1, Sdc1, Sdc2, Sdc3, Sdc4, Sdcbp, Sdcbp2, Sdccag8, Sde2, Sdf2, Sdf4, Sdha,
Sdhaf2, Sdhaf3, Sdhaf4, Sdhb, Sdhc, Sdhd, Sdk1, Sdk2, Sdr16c5, Sdr39u1, Sdr42e1, Sdr9c7, Sds, Sdsl, Sebox, Sec11a, Sec11c, Sec13, Sec14l1, Sec14l2, Sec14l3, Sec14l4, Sec16a, Sec16b, Sec22a,
Sec22b, Sec22c, Sec23a, Sec23b, Sec23ip, Sec24a, Sec24b, Sec24c, Sec24d, Sec31a, Sec31b, Sec61a1, Sec61a2, Sec61b, Sec61g, Sec62, Sec63, Secisbp2, Secisbp2l, Seh1l, Sel1l, Sel1l3, Selenof, Selenoh, Selenoi,
Selenom, Selenon, Selenoo, Selenop, Selenot, Selenow, Sell, Selplg, Sem1, Sema3a, Sema3b, Sema3c, Sema3d, Sema3e, Sema3f, Sema3g, Sema4a, Sema4b, Sema4c, Sema4d, Sema4f, Sema4g, Sema5a, Sema5b, Sema6a
